# histone locus body

Organism: Homo sapiens
Source: Gene Ontology annotations
Aspect: cellular component
Evidence codes: IDA direct assay

A nuclear body associated with the histone gene locus that is thought to contain all of the factors necessary for histone mRNA transcription and pre-mRNA processing. In Drosophila, U7 snRNP is located in the histone locus body rather than the distinct Cajal body.

Genes annotated directly (5):
- CRAMP1 (cramped chromatin regulator 1): is active in, IDA PMID:40516528; IDA PMID:40516529
- ELL (elongation factor for RNA polymerase II): located in, IDA PMID:23932780
- ICE1 (interactor of little elongation complex ELL subunit 1): located in, IDA PMID:23932780
- ICE2 (interactor of little elongation complex ELL subunit 2): located in, IDA PMID:23932780
- ZC3H8 (zinc finger CCCH-type containing 8): located in, IDA PMID:23932780

Identifier: GO:0035363
Synonyms: HLB
Parent terms: is a nuclear ribonucleoprotein granule
